Organism: Mus musculus
Source: miEAA, miRTarBase mature

microRNAs (2):
mmu-miR-511-3p, mmu-miR-758-3p

microRNA set: Mal2
